# absent prostate gland anterior lobe

Organism: Mus musculus
Source: Mouse Genome Informatics, Mammalian Phenotype annotations of single-gene genotypes

absence of the rodent prostate lobe that appears as a thin tubular structure, attached to the lesser curvature of the paired seminal vesicles

Genes whose perturbation gives this phenotype (3):
- Cyp11a1 (cytochrome P450, family 11, subfamily a, polypeptide 1): Cyp11a1<tm1Bcc>/Cyp11a1<tm1Bcc> PMID:12145347
- Fkbp4 (FK506 binding protein 4): Fkbp4<tm1Dvds>/Fkbp4<tm1Dvds> PMID:15831525
- Foxp3 (forkhead box P3): Foxp3<sf>/Y

Identifier: MP:0002771
Synonyms: absence of coagulating gland; absent AP; absent coagulating gland
Parent terms: is a abnormal prostate gland anterior lobe morphology
